mitotic M phase
Candida albicans SC5314, Gene Ontology annotations

A cell cycle phase during which nuclear division occurs, and which is comprises the phases: prophase, metaphase, anaphase and telophase and occurs as part of a mitotic cell cycle.

Identifier: GO:0000087
Synonyms: M phase of mitotic cell cycle; M-phase of mitotic cell cycle
Parent terms: is a M phase; is a mitotic cell cycle phase
Child terms with annotated genes: mitotic metaphase (1); mitotic telophase (1)
Aspect: biological process
Evidence codes: IGI genetic interaction

Genes annotated directly (1):
- TEM1 (Ras family GTPase): acts upstream of or within, IGI with SGD:S000004529 PMID:20949076

Further genes annotated to more specific terms (1):
- CDC20 (ubiquitin-protein transferase activating protein)
